# 15-hydroxyicosatetraenoate dehydrogenase activity

Organism: Xenopus tropicalis
Source: Gene Ontology annotations
Aspect: molecular function
Evidence codes: IEA electronic annotation

Catalysis of the reaction: NAD(P)+ + (15S)-15-hydroxy-5,8,11-cis-13-trans-icosatetraenoate = NAD(P)H + H+ + 15-oxo-5,8,11-cis-13-trans-icosatetraenoate.

Genes annotated directly (1):
- hpgd (15-hydroxyprostaglandin dehydrogenase): enables, IEA

Identifier: GO:0047034
Parent terms: is a oxidoreductase activity, acting on the CH-OH group of donors, NAD or NADP as acceptor
